Organism: Mus musculus (genes given as human orthologs)
Source: Harmonizome dataset MPO Gene-Phenotype Associations
Set type: phenotype
Association: gene-phenotype associations from phenotyping studies of knockout mice
Measurement: association by various assays depending on phenotype

Genes (2):
MYH11, CHRM3

Gene set: impaired contractility of urinary bladder detrusor smooth muscle
inability or reduced ability of the detrusor smooth muscle of the urinary bladder to shorten or to develop increased tension voluntarily or involuntarily; stretching of the smooth muscle fibers by accumulation of urine in the bladder leads to nervous signaling giving the urge to urinate; contraction of the detrusor muscle leads to urination, via emptying of the urine contained in the bladder through the urethra and urine excretion (Mammalian Phenotype Ontology, MP_0000741)
Link: http://www.informatics.jax.org/searches/Phat.cgi?id=MP:0000741
